Organism: Mus musculus
Source: UniBind robust binding sites
Method: ChIP-seq peaks with a well-placed motif match, within 1000 bases of a transcription start site; from most of the collection's experiments

Genes with a site, most supported first (33):
Gm11587, Gm20528, LOC118567817, Zmat5, Uqcr10, 2410004I01Rik, ENSMUSG00000112940, Gm48600, Il17rd, Mir1942, Btla, Pcdhgc4, Rpl31-ps20, Mir6405, Sp5, BB218582, ENSMUSG00000103620, Gm28543, Chd7, Gm11250, Kdm4a, C030018K13Rik, 2010310C07Rik, Ppm1k, ENSMUSG00000108780,
Gm44232, 1700008O03Rik, Gm18988, ENSMUSG00000109598, Gm31135, Gm35850, Gm47887, Gm38150

Transcription factor: Lhx1 (LIM homeobox protein 1)
